# imiquimod

Organism: Homo sapiens
Source: Harmonizome dataset GeneRIF Biological Term Annotations
Set type: biological term
Association: gene-biological term associations from literature-supported statements describing functions of genes
Measurement: association by literature curation

An imidazoquinoline that has formula C14H16N4. (Chemical Entities of Biological Interest Ontology, CHEBI_36704)

Genes (8):
CSTA, ITPR1, TLR7, ADORA1, LTB4R, TNF, TLR8, IL1R1
